Disease: immunodeficiency 16
Species: Homo sapiens
Database: Rat Genome Database disease ontology annotations
Description: A combined T cell and B cell immunodeficiency characterized by classic Kaposi sarcoma of childhood, poor T-cell recall immune responses, and decrease in the proportion of circulating memory B cells that has material basis in homozygous or compound heterozygous mutation in the TNFRSF4 gene on chromosome 1p36.33.
Identifier: DOID:0111935
Synonyms: combined immunodeficiency due to OX40 deficiency; combined immunodeficiency with childhood-onset Kaposi sarcoma; combined immunodeficiency with impaired immunity to HHV-8; combined immunodeficiency with impaired immunity to human herpes virus 8; IMD16; OX40 deficiency
Parent terms: is a autosomal recessive disease; is a combined T cell and B cell immunodeficiency
Evidence codes: IAGP association of genotype and phenotype

Genes annotated directly (1):
- TNFRSF4 (TNF receptor superfamily member 4): IAGP from ClinVar; IAGP from OMIM; IAGP from ClinVar PMID:16199547; 4 more
